Organism: Homo sapiens
Source: Enrichr library DepMap CRISPR GeneDependency CellLines 2023
Set type: genes whose CRISPR knockout reduces the fitness of a cancer cell line
Resource: https://depmap.org/

Genes (206):
ACTR5, ADAT3, AGAP9, AIFM1, ALX3, ARHGAP11A, ARPC2, ASCC3, ASH2L, ATP23, ATP5MG, ATXN10, BRAT1, BRD2, BTBD9, C18ORF21, C1D, C9orf78, CARM1, CD2BP2, CDH2, CDIN1, CIRSR, CMIP, COXFA4,
DDA1, DNAJC19, DNAJC21, DNLZ, DPY19L2, DPY30, EAF1, EEFSEC, EGLN1, EHMT2, EIF3K, EIF3L, EIF4H, EIF5AL1, EIF5B, ELAVL1, ESCO2, EXOC2, FAAP20, FAM171A2, FERMT2, FIS1, FOSL1, FOXK1, GFM1,
GJA3, GLMN, GOLGA6D, GOLGA6L6, GOLGA8N, GOLGA8R, HAPSTR1, HEXIM1, HNRNPA1, IDH3A, IER3IP1, INS, INTS10, INTS13, INTS14, INTS15, ISCA1, ITGAV, ITGB5, JUN, KCTD10, KDM8, KIF18B, KIF2C, KLF16,
KRTAP5-3, KRTAP9-6, LAMTOR1, LAMTOR4, LCE1B, LENG1, LENG8, LGALS9, LMNA, LRRC37A2, LSM12, MARK2, MCMBP, MED7, METTL5, MIOS, MPRIP, MRE11, MRPL12, MSL1, MZT2A, NACA2, NDE1, NDUFA13, NKAPD1,
NPEPPS, NR2C2AP, NRAS, NRDC, NSMCE1, NUP35, NUP58, NUTM2A, ODR4, OR1E2, ORC3, OST4, PAK2, PAPOLA, PC, PDCD5, PDCL3, PI4KB, PINX1, PKN2, PNISR, PNKP, POLR1G, POLR3D, PRDM10,
PSME4, PSMG1, PSTK, PTK2, PTMS, PTTG1, RAB1A, RAB35, RANBP1, RBM10, RELA, REV1, RGPD4, RICTOR, RILP, RNF40, RPL41, RPP25L, RPRD1B, RRAGA, RRAGC, RTRAF, SCG5, SEPSECS, SFTA2,
SHOC2, SLC25A5, SLC3A2, SLC4A7, SLC7A5, SLIRP, SNRNP48, SOX10, SPAG5, SPCS1, SPECC1L, SPTSSA, SVBP, SYNCRIP, TACC3, TAF1D, TAX1BP3, TEKT4, THAP12, THOC6, TIMM17A, TLN1, TMEM167A, TMSB10, TNPO1,
TOR2A, TPRKB, TRMT6, TRMT61A, TSEN34, TSPYL5, TUBB4B, UBA5, UBE2H, UBE2V1, UBE3D, UBOX5, UFC1, UFL1, UFM1, UTP14A, UVRAG, VCL, VEZT, VPS16, VPS52, VPS54, WAC, WDR26, WDR73,
WDTC1, YAP1, ZFX, ZNF468, ZNF593, ZNHIT1

Gene list: HOTHC
